PROX1 (prospero homeobox 1)
Homo sapiens, ChEA3 tissue library, cervix

Content: genes co-expressed with the factor in samples of this tissue

Co-expressed genes (300):
MYOC, LIMS4, PTGER3, EVX2, SPHKAP, FGF7, DIRC1, COL1A2, HOXD13, AC026369.1, GSC, COL24A1, TAC1, LRCH2, DGKI, RBM24, DCAF12L2, PLAAT5, PTGER2, MEDAG, COL14A1, NLGN1, PCDHGA3, ABCA6, SPON2,
MICU3, LHFPL3, WT1, MTCL3, PWWP3B, CTSK, DCN, MAGEH1, WNT2, MMP2, DACT1, FAM162B, FAM131B, METTL24, HEPH, RNF144A, TSHZ3, VAT1L, CD248, PRRX1, PCDHGB7, SFRP1, BEX4, LUM, KIAA1755,
STON1, CALD1, CAMK2D, GNA14, PCDHA6, RSPO1, PCDHGB4, C1QTNF5, PCDHGA12, DIXDC1, PLPP4, BCL2L10, HOXD12, CPXM1, RXFP1, NDN, ADAM33, SNAP91, PCDHB3, CDO1, HSPB2, COL6A3, C1S, TMEM150C, BRINP1,
TMOD1, CTSO, DOK5, CYBRD1, COL16A1, AKAP19, EMILIN1, FAM20A, SELENOP, NIPAL2, TMEM132D, PCDHA3, PAMR1, PDZRN3, RHOQ, KCND2, H2BW2, ANGPTL2, LRRN4CL, RP11-578F21.10, PCDHB5, RET, C1R, FAP, GPNMB,
TMEM35A, XG, TCEAL7, MXRA8, KIF26B, AMOT, CCDC136, MAGED4B, LRFN5, SNX9, GPC6, OLFML3, MAGED4, SERPINF1, ST8SIA2, ACSS3, CEMIP, TMEM252, TCEAL2, NEFM, CTD-2027I19.2, CLIP2, TPST1, MAP1A, PCDHA7,
ITM2B, SPOCK1, SPATA18, DPP4, FNDC4, TMEFF1, CNRIP1, MYZAP, PLEKHH2, ZDHHC2, COL6A2, ZNF454, PALLD, LOC100421166, CORO2B, SGIP1, FMOD, FAM114A1, HFM1, RP11-798K23.5, TMSB15A, TMEM200A, THBS2, TBC1D3E, SERTM1,
HSD17B14, B3GALNT2P1, COL6A1, PCDHGB2, PURG, SLC2A10, SERP2, ZEB1, ZNF502, GEM, TIMP2, PAM, ISLR, C14orf132, HYDIN2, PDGFRA, PROS1, MAPK10, CTHRC1, GRIA3, MITF, RP11-703I16.3, KANK2, GTF2IP4, SOBP,
ABCA9, ANPEP, TENM4, MAF, FRZB, TMEM204, GNG8, PCDHGA11, ASTN1, KCNK2, HOXA13, MIMS2, SERPING1, HSPB6, TMEM215, RAB23, EDA2R, CXCL12, RSPO2, WIPI1, TRPA1, PCDHB7, SLC40A1, ALDH1A1, PDGFD,
AEBP1, APPL2, BEND6, PCDHGA4, LL0XNC01-240C2.1, NAP1L3, LRRN1, POMC, SLC7A8, LRRC17, RBMXP4, CYS1, RAB9B, PCDHGA2, PTGDR, ATP8B2, CCDC178, EFEMP2, CDH13, PTN, MGP, NSUN7, PCDHGB3, SMPDL3A, XPNPEP2,
ANK2, PLXDC2, GPRASP2, MDK, CDH11, ADGRL4, PCDHA8, CATSPERT, MSX2, CLIC4, STMN2, BACE1, LRRC66, SH3PXD2B, PKIG, CLIP3, GSTA4, MAN1A1, SALL1, PTGFR, SERINC1, MKX, SYT11, GTF2A1L, SNX30,
MMP23A, BNC2, ZMAT4, DNAI3, CFH, PDGFRL, HPSE2, RHOJ, TACR3, TCF4, LPAR1, USP9YP21, ADCY8, COL21A1, THY1, ALDH1A2, NFIX, AXIN2, VIM, MAP6, ASAP3, PCDHA2, CHRM2, ATP5PBP5, KIDINS220,
MAP1B, RASL12, SEC24D, TCEAL5, MFGE8, EPS8, SLC26A10P, IRS1, PBXIP1, CLDN11, ADAMTS7, MFAP4, ZIM2, WBP1L, CNTNAP3P1, ZNF804A, PKD2, ZC2HC1A, FIBIN, JAM3, FAM90A11, PGM5P4, SESTD1, TWIST2, SGCD
